Gene set: nervous system process (GO:0050877)
Species: Drosophila melanogaster
Database: FlyEnrichr library GO Biological Process GeneRIF
Set type: genes linked to the term through PubMed papers that mention both

Genes (11):
- Acam (Androcam)
- AGO1 (Argonaute-1)
- Apc2 (Adenomatous polyposis coli 2)
- brat (brain tumor)
- chinmo (Chronologically inappropriate morphogenesis)
- Cirl (Calcium-independent receptor for alpha-latrotoxin)
- EcR (Ecdysone receptor)
- hb (hunchback)
- Lapsyn (Leucine-rich repeat activity-regulated protein at synapses)
- Mip (Myoinhibiting peptide precursor)
- shep (alan shepard)
